Organism: Mus musculus
Source: Enrichr library Allen Brain Atlas
Set type: genes expressed above or below the brain average in a brain structure
Resource: http://www.brain-map.org/

Up-regulated or higher (410):
Aadac, Abcb10, Abcd3, Acadvl, Actrt2, Acvrl1, Adam30, Adamts18, Adgrg1, Adhfe1, Aff4, Akr1b10, Alppl2, Amigo2, Anapc4, Ankrd2, Anks4b, Ap4m1, Apba3, Hap1, Aplp1, Ar, Arg1, Arhgap27, Arhgap36,
Arhgap4, Arl10, Arl4a, Arl6, Armc10, Arr3, Arvcf, Asb4, Ascl1, Atoh1, Atxn2l, Atxn7l3b, Avp, AW554918, Awat1, Baiap3, Blcap, Bsdc1, Bub3, Bysl, C12ORF10, C14ORF180, C17ORF80, C19ORF44, C20ORF194,
C5ORF42, Cadm1, Calcr, Canx, Cartpt, Castor1, Cbx5, Ccn4, Ccnj, Cct6b, Cd200, Cd8b1, Cd99l2, Cdc7, Cdk5rap1, Cdkn2c, Cebpe, Celsr3, Chd1l, Cln3, Cnn2, Cntnap4, Commd8, Coq8b, Crb1,
Crim1, Crtc3, Ctdsp1, Ctnna3, Ctsk, Ctxn2, Cybb, Cyp26a1, Dcxr, Ddc, Ddx19b, Ddx39a, Ddx39b, Derl2, Dhcr7, Dlk1, Dlx1, Dnajc11, Dner, Dock6, Donson, Dppa4, Dync2h1, E2f1, Ece2,
Ecel1, Eef1a1, Eef1b2, Efna5, Eid2b, Eno4, Entpd1, Epcam, Epm2aip1, Eps8l1, Epx, Erg, Eri1, Erp29, Esr1, Esr2, Etfa, Ets2, Exoc3l2, Fbxo10, Fcer1g, Fhl1, Fkbp6, Foxl1, Frmpd2,
Fscn2, Fstl5, Fxyd6, G6pc1, Gabrg1, Gabrq, Gad1, Gad2, Gal, Galns, Galr1, Gclc, Rgs16, Gdpd2, Gemin5, Get1, Gjd4, Glg1, Glra3, Gnai2, Gnas, Gnb2, Gnb3, Gnl3l, Golga5,
Gpc3, Gpld1, Gpr101, Gpr22, Gpr50, Gpr85, Gpr87, Gprasp1, Gpx3, Grb10, Greb1, Grik1, Grtp1, Gsx1, Gtf2h2, Gtf3c5, Ngb, Hand1, Hdac6, Hdac7, Heatr1, Hesx1, Hnrnpd, Hoxa10, Hoxa3,
Hoxa7, Hpcal1, Hs6st2, Hsd17b13, Idh2, Ift81, Igfbpl1, Il27ra, Ing5, Ints8, Ipo9, Isyna1, Itgb7, Itih3, Jmjd8, Kcne4, Kcnk16, KIAA0895, KIAA1024L, Klhl36, Kprp, Krt8, Lancl1, Lfng, Lhx9,
Lims2, LOC728392, Lrrc36, Lztfl1, Maged1, Maged2, Magel2, Mamstr, Mansc1, Map3k11, Map3k15, Marchf7, Marcksl1, Mesd, Mest, Metap1d, Mettl1, Mknk1, Mlc1, Mmachc, Mnt, Mpzl2, Mrgpre, Ms4a5, Mttp,
Myo15a, N4bp1, N4bp2l1, Ncr1, Ndn, Nenf, Nipal4, Nlrp5, Nlrx1, Nnat, Nol3, Nop56, Npb, Npr2, Nr1d1, Nr2f2, Nts, Nxf1, Nynrin, Odad4, Oprk1, OR4C45, Or9a2, Otp, Oxt,
P2rx1, P2ry6, P3h3, Pak3, Parp8, Pbx1, Pcbp4, Pcdh17, Pcdh18, Pcdh8, Pcsk1n, Pcyox1, Pdik1l, Pdzrn4, Peg10, Pgr, Pgrmc1, Pitpnm1, Pla2g10, Plcb2, Plxnb2, Pnoc, Podxl2, Pou2f2, Ppm1m,
Ppp1r14c, Ppwd1, Pkd1, Prmt2, Prpsap1, Prpsap2, Ptpro, Rab27b, Rabif, Rabl2, Rarres2, Rasa4, Rbbp6, Rcn1, REG1B, Reg4, Resp18, Rev3l, Rfesd, Rftn1, Rfxank, Rgs10, Rhbdd2, Rhbg, Ripply3,
Rnpc3, Rora, Rorb, Rp1l1, Rpl14, Rpl19, Rpl3l, Rpn1, Rpn2, Rps11, Rps12, Rps15, Rps19, Rps21, Rps26, Rps7, Rtl3, Rtl5, Rwdd2a, Rxfp3, S100pbp, Sbsn, Scg2, Scml4, Sdc2,
Sdc4, Sdf4, Sell, Sema4g, Senp7, SERPINA1, Setdb1, Sfpq, Sfxn1, Sgcg, Sgo2a, Sgsm1, Sigirr, Slc13a1, Slc5a11, Slc67a1, Slc6a11, Smtnl2, Sod3, Spcs2, Spink1, Spink5, Spint2, Spmap2, Srsf2,
Ssbp4, Ssh1, Ssr1, Stard3nl, Stard4, Surf4, Syt10, Sytl4, Tac2, Tbc1d10c, Tcea1, Tcea2, Tead2, Tex22, Tfap2e, Tfcp2, Thsd1, Tm4sf20, Tmed4, Tmem161b, Tmem176a, Tmem183a, Tmem190, Tmem209, Tmem215,
Tmem234, Tmem89, Tom1, Trappc5, Trh, Tril, Trp53bp1, Trpc5, Tsn, Ttll4, Tubg2, Txndc5, Ulk3, Unc5d, Unk, Usp11, Usp27x, Usp29, Utp15, Vat1, Vax1, Vgf, Vipr2, Wbp1, Wdr6,
Wsb1, Zbtb5, Zcchc12, Zdbf2, Zfhx3, Zfp346, Zfp57, Zmym3, ZNF23, ZNF483

Down-regulated or lower (454):
Abt1, Acad11, Acbd5, Acer2, Acox2, Acox3, Acp3, Actl6a, Acvr1, Adamts17, Adcy1, Agap3, Agps, Agtpbp1, Amz1, Ankrd7, Apobec4, Aqp11, Arhgap10, Arhgef2, Arhgef37, Arl6ip4, Arl8b, Asap1, Asprv1,
Asxl1, Atg9a, Atp5mg, Atp8b3, Atpaf1, Atxn3, Bag5, Barhl1, Barx1, Bicd2, Braf, Brsk2, Btbd1, Bzw2, C11ORF87, C12ORF5, C14ORF159, C15ORF59, C17ORF50, C1ORF111, C1ORF131, C1ORF159, C1ORF216, C1ORF228, C1qtnf12,
C1qtnf5, C2cd3, C4ORF19, C4ORF50, C5ORF28, C6ORF47, C8a, Cacng7, Capn1, Cbx8, Ccdc154, Ccdc33, Ccdc43, Ccdc68, Ccdc7a, Ccdc87, Ccdc91, Ccdc93, CCT8L2, Cd164l2, Cdk14, Cdk5rap2, Celsr2, Cenpw, Cep43,
Cep72, Cep76, Cerk, Cfap57, Chchd7, Cisd3, Ckm, Clgn, Cndp2, Coasy, Cog6, Coro1b, Cox7a1, Cpeb3, Cps1, Cript, Cry1, Csgalnact2, Cthrc1, Cyp2r1, Cytl1, Dbp, Dcaf5, Dcaf6, Dclk1,
Ddhd2, Ddx49, Ddx51, Dexi, Dhx16, Diaph1, Dmgdh, Dna2, Dnaaf10, Dph1, Dpp7, Drg2, Edn3, Ehmt2, Eid2, Eif1ax, Eif2b3, Elp4, Eno1, Eny2, Epha8, Epn3, Erbin, Erf, Evx2,
Exoc2, Exoc6b, Fam131b, Fam98b, Fbrsl1, Fbxl15, Fbxw7, Fcer1a, Fes, Fgfbp3, Fndc5, Foxi1, Fut2, Fxyd3, Gk5, Glcci1, Glrx5, Glt1d1, Gna12, Gnal, Gnb5, Golim4, Gopc, Gpatch2, Gpr12,
Gpr135, Gpr151, Gpr152, Gramd1b, Gspt1, Gtf2a1, Gtf2e1, Gtpbp1, Gucy1a2, Gzmk, Haus3, Hcfc1r1, Hdac1, Hdac9, Hectd3, Hecw1, Heg1, Herpud2, Hhatl, Hkdc1, Cpd, Hoxc5, Hoxd1, Hpgd, Hs3st3a1,
Hsd17b1, Ica1, Igf1r, Il36g, Impa1, Inpp4a, Insr, Ints6l, Irag2, Itsn2, Jag1, Jam2, Kansl1l, Kazald1, Kcna6, Kcnd1, Kcnj11, Kcnj3, Kcnk1, Kcnma1, Kcnn1, KIAA0586, KIAA0825, KIAA1522, Kif13b,
Kif1c, Kif20a, Kif6, Klhdc7a, Kmt5a, Kpna2, Krt18, Krt73, Krt77, Kyat3, Lamtor3, Larp6, Lats2, Lig4, Lmnb1, Lmod2, Lrguk, Lrig2, Lta, Bap1, Man2a1, Map1lc3a, Mark1, Mbd1, Mcc,
Mcm2, Mcts1, Mfap3l, Mfap4, Mix23, Mlxip, Mme, Mphosph8, Mreg, Mrpl3, Mrpl54, Msl1, Mtch2, Mthfd1, Mthfd2l, Mthfs, Mtpap, Mybphl, Mylk3, Ncapd2, Ncapd3, Nck1, Ndp, Ndufa3, Ndufb3,
Ndufb6, Nek1, Nek7, Nfic, Nkiras1, Nlrp4e, Nmrk2, Nom1, Notch1, Nox1, Noxo1, Nploc4, Nrk, Nsmce2, Nt5c1a, Ntng2, Nuak2, Nudt12, Nxph1, Odad1, Onecut2, Or51i1, OR7A17, Otop3, P3h2,
Pacrg, Paqr9, Pars2, Patj, pc, Pccb, Pcdha12, Pcdhb3, Pde3a, Pde7a, Pdgfa, Pdhx, Pfas, Pgap6, Pgp, Pif1, Pin4, Pklr, Pls1, Polg, Polr3a, Pou1f1, Ppm1h, Ppp1r14b, Ppp1r3d,
Ppp2r2a, Ppp2r2d, Prcp, Prkag1, Prkd2, Prrt3, Prss36, Psmc1, Ptar1, Ptcd3, Pygo2, Pyroxd1, Qtman, Rab34, Rab3ip, Rad52, Rapgef5, Rbm44, Rc3h1, Rcbtb1, Pan2, Rdm1, Rel, Rgp1, Rhobtb1,
Rhou, Rims1, Rlim, Rnf181, Rp1, Rpa1, Rpp14, Rps6ka3, Rpusd3, Rwdd1, Rxfp4, S100a1, Sack1g, Sae1, Samm50, Sclt1, Scnn1b, Scrn3, Sec14l4, Septin7, Serf2, Sgf29, Sgo1, Sh3pxd2a, Shisa4,
Shmt2, SIAH1, Skic8, Skp2, Slc25a37, Slc29a2, Slc34a3, Slc37a4, Slc6a8, Smad1, Smc2, Smg6, Snf8, Sntn, Soat1, Sowahd, St3gal6, Stag1, Stbd1, Stk39, Styk1, Suds3, Sun2, Supt7l, Supv3l1,
Svil, Syde1, Syt7, Taf2, Taf7l, Tank, Tbl1xr1, Tbp, Tcf19, Tdrd9, Tfdp2, Tfec, Tfip11, Tgfbr3, Thap12, Timm8a1, Tle6, Tlr3, Tmc2, Tmem184c, Tmem81, Tmem87a, Tmprss4, Tob2, Togaram1,
Tomm22, Trak1, Trim33, Trim37, Trim50, TRIM6-TRIM34, Triobp, Trnp1, Tsen54, Tsnaxip1, Tspan5, Tstd1, Ttbk1, Ttc21a, Ttc33, Ttc39b, Ttc9, Ttll7, Txlna, Uba3, Ubac1, Ube2g1, Ubxn7, Ubxn8, Ucp3,
Uevld, Ufd1, Ugt1a6a, Upk1a, Uros, Usp5, Uspl1, Vma12, Vps13a, Vps18, Wasf3, Wfdc8, Wwp1, Ypel4, Zbtb10, Zbtb26, Zc3h4, Zcchc4, Zdhhc24, Zfp212, Zfp592, Zfp62, Zkscan3, Zmat3, ZNF174,
ZNF180, ZNF35, ZNF559-ZNF177, Zp3

Gene list: Medial preoptic nucleus
